# pulmonary neuroendocrine tumor

Organism: Saccharomyces cerevisiae S288C
Source: Alliance of Genome Resources disease annotations
Evidence codes: IEA electronic annotation

Associated genes (1):
- RNY1 (ribonuclease T2): marker via orthology, IEA based on RNASET2 (Hsa)

Identifier: DOID:5410
Parent terms: is a lung cancer
